Organism: Homo sapiens
Source: Enrichr library Rare Diseases GeneRIF ARCHS4 Predictions
Set type: genes associated with a disease
Resource: https://www.ncbi.nlm.nih.gov/gene/about-generif

Genes (200):
ADAM11, ADAM23, ADCY1, ADGRB2, AK5, ANK2, APBB1, APLP1, ASPNAT, ATP1A3, ATP2B2, ATP2B3, ATP5F1A, ATP5F1B, ATP5MC1, B3GAT1, B4GAT1, BRSK1, BSN, CA11, CABP1, CADM2, CADM3, CALM1, CALM2,
CALM3, CAMK2A, CAMK2B, CAMKV, CAP2, CASKIN1, CCK, CCT6A, CCT8, CEND1, CHD5, CHN1, CHRM1, CLCN4, CLIP3, CPLX1, CPLX2, CYCS, DDN, DIRAS1, DIRAS2, DLG2, DLG4, DLGAP1, DNAJC6,
DNM1, DOCK3, ENO2, FAIM2, FAM131B, FAM163B, FBXL16, GABBR1, GABRA1, GABRA4, GABRB2, GABRD, GABRG2, GALNT17, GHITM, GNAO1, GOT1, GOT2, GPRC5B, GRIN1, GRIN2A, HAPLN4, HCN1, HCN2, HIGD1A,
HPCA, HPCAL4, IDS, IQSEC3, JPH3, KCNA2, KCNC1, KCNC2, KCNJ4, KCNJ9, KCNS1, KCNT1, KIF1A, KIF3C, KIF5A, LDHB, LGI3, LYNX1, MAP1A, MAPK8IP2, MAPRE3, MDH1, MDH2, MORF4L2, MTURN,
NAP1L2, NAPB, NCDN, NCS1, NDRG2, NDRG4, NDUFAB1, NECAB1, NGEF, NME1, NPTX1, NPTXR, NRXN2, OLFM1, PACSIN1, PCDHGC5, PCMT1, PDZD4, PEBP1, PEX5L, PHF24, PHYHIP, PIANP, PNMA2, PNMA8A,
PNMA8B, PPFIA3, PPFIA4, PPP2R2C, PRDX3, PREPL, PRKAR1B, PSD, PSMB5, PSMD11, PSMD14, QDPR, RAB3A, RAB6B, RAN, RAPGEF4, RASGRF1, RBFOX1, RCAN2, RIMS3, RP5-1187M17.10, RPH3A, RTN3, RUNDC3A, SCAMP5,
SCN1B, SCN2B, SEPTIN5, SERPINI1, SH3GL2, SKP1, SLC12A5, SLC17A7, SLC1A2, SLC22A17, SLC25A23, SLC25A4, SLC6A1, SLC6A17, SLC6A7, SLC8A2, SNAP25, SNAP91, SNCB, SNRPN, SPTBN4, SRP9, STX1A, STX1B, SUCLA2,
SULT4A1, SV2A, SV2B, SYN1, SYN2, SYNGR1, SYNGR3, SYNPR, SYP, SYT1, TMEM130, TMEM151B, TMEM59L, TPPP, TSPAN7, TUBB4A, UBE2V2, UNC13A, VDAC2, VDAC3, VSNL1, YWHAE, YWHAG, YWHAH, ZNF365

Gene set: Pyruvate decarboxylase deficiency
